PRICKLE4
Homo sapiens, miEAA, NPInter precursor

microRNAs (3):
hsa-mir-206, hsa-mir-222, hsa-mir-6807
